# T cell proliferation (GO:0042098)

Organism: Mus musculus
Source: miEAA, GO Annotations indirect mature

microRNAs (148):
mmu-miR-106a-5p mmu-miR-106b-5p mmu-miR-1187 mmu-miR-1188-5p mmu-miR-1192 mmu-miR-1195 mmu-miR-1198-5p mmu-miR-1199-5p mmu-miR-124-3p mmu-miR-1251-5p mmu-miR-125a-5p mmu-miR-1264-3p mmu-miR-126a-5p mmu-miR-130b-3p mmu-miR-135a-2-3p mmu-miR-140-5p mmu-miR-141-3p mmu-miR-142a-5p mmu-miR-144-3p mmu-miR-146a-5p mmu-miR-148a-3p mmu-miR-149-5p mmu-miR-150-5p mmu-miR-152-3p mmu-miR-15a-5p
mmu-miR-17-5p mmu-miR-181a-5p mmu-miR-181b-5p mmu-miR-1896 mmu-miR-18a-5p mmu-miR-1912-3p mmu-miR-199a-3p mmu-miR-199b-3p mmu-miR-19a-3p mmu-miR-19b-3p mmu-miR-1a-3p mmu-miR-1b-5p mmu-miR-200a-3p mmu-miR-205-5p mmu-miR-206-3p mmu-miR-208a-5p mmu-miR-20a-5p mmu-miR-20b-5p mmu-miR-210-3p mmu-miR-214-3p mmu-miR-216a-5p mmu-miR-216b-5p mmu-miR-217-5p mmu-miR-21a-5p mmu-miR-222-3p
mmu-miR-23a-5p mmu-miR-23b-3p mmu-miR-24-3p mmu-miR-26a-5p mmu-miR-26b-5p mmu-miR-27b-3p mmu-miR-290a-5p mmu-miR-292a-5p mmu-miR-297a-5p mmu-miR-297b-3p mmu-miR-297b-5p mmu-miR-297c-5p mmu-miR-29b-2-5p mmu-miR-301a-3p mmu-miR-301b-3p mmu-miR-3069-3p mmu-miR-3087-3p mmu-miR-3089-5p mmu-miR-3093-3p mmu-miR-3095-3p mmu-miR-3095-5p mmu-miR-30e-5p mmu-miR-3102-5p mmu-miR-3108-5p mmu-miR-320-3p
mmu-miR-323-3p mmu-miR-324-3p mmu-miR-329-3p mmu-miR-331-5p mmu-miR-335-3p mmu-miR-340-5p mmu-miR-344d-3p mmu-miR-344e-3p mmu-miR-3473a mmu-miR-34b-5p mmu-miR-362-3p mmu-miR-365-3p mmu-miR-369-3p mmu-miR-374b-5p mmu-miR-3969 mmu-miR-410-3p mmu-miR-421-3p mmu-miR-425-5p mmu-miR-466a-3p mmu-miR-466a-5p mmu-miR-466b-3p mmu-miR-466c-3p mmu-miR-466d-3p mmu-miR-466d-5p mmu-miR-466e-3p
mmu-miR-466e-5p mmu-miR-466f-3p mmu-miR-466f-5p mmu-miR-466h-5p mmu-miR-466i-3p mmu-miR-466i-5p mmu-miR-466j mmu-miR-466k mmu-miR-466l-3p mmu-miR-466l-5p mmu-miR-466m-3p mmu-miR-466m-5p mmu-miR-466n-3p mmu-miR-466n-5p mmu-miR-466o-3p mmu-miR-466p-3p mmu-miR-466p-5p mmu-miR-466q mmu-miR-467g mmu-miR-471-3p mmu-miR-486a-5p mmu-miR-488-3p mmu-miR-494-3p mmu-miR-495-3p mmu-miR-499-5p
mmu-miR-5098 mmu-miR-5101 mmu-miR-5108 mmu-miR-511-3p mmu-miR-5135 mmu-miR-539-5p mmu-miR-568 mmu-miR-654-3p mmu-miR-669a-3-3p mmu-miR-669a-3p mmu-miR-669m-3p mmu-miR-669m-5p mmu-miR-669o-3p mmu-miR-687 mmu-miR-696 mmu-miR-706 mmu-miR-741-3p mmu-miR-743a-3p mmu-miR-743b-3p mmu-miR-764-5p mmu-miR-7b-5p mmu-miR-9-5p mmu-miR-93-5p
